microRNA set: hepatic immune response (GO:0002384)
Species: Homo sapiens
Database: miEAA, GO Annotations indirect mature

microRNAs (107):
hsa-let-7a-5p, hsa-let-7b-5p, hsa-let-7c-3p, hsa-let-7c-5p, hsa-let-7d-5p, hsa-let-7e-5p, hsa-let-7f-5p, hsa-let-7g-5p, hsa-let-7i-5p, hsa-miR-1-3p, hsa-miR-106a-5p, hsa-miR-107, hsa-miR-1184, hsa-miR-124-3p, hsa-miR-125a-3p, hsa-miR-125b-5p, hsa-miR-126-5p, hsa-miR-1277-3p, hsa-miR-1292-3p, hsa-miR-1304-3p, hsa-miR-1307-3p, hsa-miR-136-5p, hsa-miR-142-3p, hsa-miR-146a-5p, hsa-miR-146b-5p,
hsa-miR-149-5p, hsa-miR-1537-3p, hsa-miR-155-5p, hsa-miR-1915-3p, hsa-miR-192-5p, hsa-miR-202-3p, hsa-miR-203a-3p, hsa-miR-2052, hsa-miR-215-5p, hsa-miR-219a-1-3p, hsa-miR-221-5p, hsa-miR-223-3p, hsa-miR-23a-3p, hsa-miR-26a-5p, hsa-miR-331-5p, hsa-miR-335-3p, hsa-miR-335-5p, hsa-miR-34a-5p, hsa-miR-34b-3p, hsa-miR-34c-5p, hsa-miR-3619-3p, hsa-miR-365a-3p, hsa-miR-4284, hsa-miR-4330, hsa-miR-4418,
hsa-miR-4438, hsa-miR-4458, hsa-miR-4500, hsa-miR-451a, hsa-miR-4529-5p, hsa-miR-4638-5p, hsa-miR-4678, hsa-miR-4695-3p, hsa-miR-4722-3p, hsa-miR-4726-3p, hsa-miR-4738-3p, hsa-miR-4753-3p, hsa-miR-4768-5p, hsa-miR-4793-5p, hsa-miR-4795-3p, hsa-miR-495-3p, hsa-miR-509-3-5p, hsa-miR-509-5p, hsa-miR-510-3p, hsa-miR-515-5p, hsa-miR-5197-5p, hsa-miR-519d-5p, hsa-miR-519e-5p, hsa-miR-548ae-3p, hsa-miR-548ah-3p,
hsa-miR-548aj-3p, hsa-miR-548am-3p, hsa-miR-548aq-3p, hsa-miR-548at-3p, hsa-miR-548ay-3p, hsa-miR-548j-3p, hsa-miR-548x-3p, hsa-miR-5582-3p, hsa-miR-5680, hsa-miR-5688, hsa-miR-5695, hsa-miR-570-3p, hsa-miR-619-5p, hsa-miR-630, hsa-miR-6504-3p, hsa-miR-6509-5p, hsa-miR-653-5p, hsa-miR-6727-3p, hsa-miR-6741-3p, hsa-miR-6747-3p, hsa-miR-6764-5p, hsa-miR-6790-3p, hsa-miR-6807-5p, hsa-miR-6809-3p, hsa-miR-6821-3p,
hsa-miR-6833-3p, hsa-miR-6840-3p, hsa-miR-6890-3p, hsa-miR-7151-3p, hsa-miR-7156-3p, hsa-miR-9-5p, hsa-miR-98-5p
